Trematomus bernacchii: curated Gene Ontology annotations
Source: UniProt-GOA
Evidence codes: EXP inferred from experiment; ISS sequence or structural similarity

L-lactate dehydrogenase (NAD+) activity (molecular function, GO:0004459)
- ldha (L-lactate dehydrogenase A chain): enables, ISS

ferroxidase activity (molecular function, GO:0004322)
- P85839 (Ferritin, spleen middle subunit): enables, EXP PMID:11895429; enables, EXP PMID:18625196
- P85836 (Ferritin, liver middle subunit): enables, EXP PMID:18625196
- P85838 (Ferritin, heavy subunit): enables, EXP PMID:18625196

oxygen carrier activity (molecular function, GO:0005344)
- hba (Hemoglobin subunit alpha): enables, ISS PMID:15340169

hemoglobin complex (cellular component, GO:0005833)
- hba: part of, ISS PMID:15340169

negative regulation of ferroptosis (biological process, GO:0110076)
- P85838: involved in, ISS

oxygen transport (biological process, GO:0015671)
- hba: involved in, ISS PMID:15340169
